# ventral linear nucleus

Organism: Mus musculus
Source: Enrichr library Allen Brain Atlas
Set type: genes expressed above or below the brain average in a brain structure
Resource: http://www.brain-map.org/

Up-regulated or higher (301):
Agfg1, Prss37, Ntng1, Itgb1bp1, Cacna1c, Clcf1, Prap1, Fryl, Ripply2, Atxn7l2, Cnksr3, Adamts19, BOD1L1, Bicdl1, Gtf2ird1, Pstpip1, Oaz3, Zmat4, Cthrc1, Elmo1, Slc10a2, Loxl3, Secisbp2l, Gdpd5, Txnrd1,
Mgat5, Nudt13, Lcn8, Ddr2, Ddx28, Opn3, Irf8, Plcb4, Ift57, Pdcd1, Sash1, Rbms3, Gss, Prdm6, Slc25a37, Tbc1d23, Shd, Bpifb3, C4ORF51, Vav3, AIM1, Mettl1, Ero1b, Aasdh, Tafa4,
Gkap1, Sorbs1, C11ORF52, Acsl3, Unc5c, Eml1, Vangl1, Tbc1d14, Slitrk3, Mrpl51, Chaf1b, Hnf1a, Sh3d19, Or51b6, Megf9, Ptprj, Lyplal1, Rhou, Th, Rims3, Avpi1, Ppp3r2, Snapc5, Ncapg, Lypd6b,
KIAA1407, Atp11c, Ppard, Gpr153, Tspan33, Ces5a, C3ORF67, Slc28a1, Tnfrsf11a, Efna4, Tcf7l2, Tsga13, Lef1, Marco, Osbpl3, Cftr, SLCO1B3, P2rx7, Ramp3, Apold1, Tbc1d25, Myo1b, Trpc3, Cit, LHFP,
Tctn2, Gpr4, Dnajc3, Dixdc1, Fam20c, Zfp296, Ppp2r5d, Vac14, Abca1, Scube2, Ccl25, Prkcd, Unc45b, Cldnd2, Prss27, B4galt5, Dnaaf19, Pdp1, C1ORF174, Cenpp, Zfp182, Spock3, Sdk2, Fbxo36, Lhfpl2,
Col15a1, Creg1, Entrep1, Zscan5b, Clmn, Ptpn4, Zfp804a, SLC35E2B, Rab37, Slc6a13, Lrrtm1, C2ORF88, Slc6a16, Epha1, Spats1, Trpm2, Hmmr, Syt9, Eml3, Shisa6, Arsj, Bud23, Kdelr2, Akap8, Gabra4,
Pxmp4, Snx29, Irag1, Mpv17l2, Arid5a, Leng1, Rell1, Lrtm2, Vgll1, Kcnc2, Ly6d, Ier3, Tgfb1, Synj2, Kcna4, Gjc1, Fgf16, Xylt2, Coro2a, Tbk1, Slc29a1, Glce, Hexim1, Stx2, Nt5dc3,
Rttn, Zscan21, Zdhhc22, Nhlh2, Rpgr, Il9r, KIAA1804, Ybey, Adgrf5, Adamts15, Gnal, Fn3k, Adarb2, Bach2, Lypd6, Cd44, Gfra4, Itgae, Il1b, Rims2, Mex3c, Fras1, Gabbr2, Etfdh, Rgs8,
Lsm11, Iqck, Extl3, Ydjc, Chrnb2, Atpaf1, Edil3, Srxn1, Capn10, C9ORF142, Mrps28, Ywhaq, Nkd1, Rnf213, Sytl3, Cnksr1, Recql4, Hsd17b1, Arhgap29, Fam110b, Adarb1, Rem1, Slc12a8, Fhdc1, Chst2,
Ints4, Rgs16, Gabrd, Ugt2a1, Gpr12, Kitl, Rrad, Shisal1, Gdf11, Grm1, Dio1, Nrip3, Zfp467, Kctd5, Guca2a, Surf6, Ptpn3, Tfcp2l1, Ccdc28b, Shank3, Sptlc2, Grid2ip, Ccdc47, ZNF665, Fbxl12,
Nherf1, Fastkd2, Ankrd34c, Ptar1, Plekhg1, Slitrk6, Pakap, Cdyl, Cacng5, Fes, Cbln4, Tlcd4, Septin10, Clpx, Tnnt1, Acvr2b, Pla2g1b, Ccm2, Zfp219, Slc22a2, Ddah1, Tmem41a, C9ORF152, Tanc1, Amotl1,
Itga7, Tsks, Mmp15, Pom121l2, Necab3, Srpk3, Lss, Cacnb2, Clic6, C2ORF61, Rorb, Abhd12b, Dipk1c, Rora, Stoml3, Iyd, Socs6, Zfat, Slc4a9, L1cam, Kcnj2, Tspan14, Kcnj9, Paqr8, Angptl2,
Spns3

Down-regulated or lower (300):
A4galt, Abcg8, Abhd5, Acadsb, Acrv1, Acvr2a, Adamts12, Adgra3, Adra2c, Agfg2, Akr1b1, Aldh4a1, Alox12b, Anpep, Aox1, Aqr, Arhgap20, Arl5b, As3mt, Asb11, Atad2, Atp10b, Atp6v0a4, B3galt1, Baiap2l1,
Best2, Bmp2k, Bola1, C11ORF85, C12ORF66, C16ORF46, C17ORF67, C17ORF89, C18ORF54, C19ORF40, C1galt1, C1ORF115, C1ORF228, C1QTNF9B, C6ORF165, C8ORF59, Calr3, Camp, Carm1, Cbln3, Ccdc182, Ccdc73, Ccna1, Cdkl4, Cdkn2aip,
Cel, Cenpn, Cep192, Cep57l1, Cfi, Chpt1, Cnot8, Cnpy1, Cntn5, Col4a6, Commd1, Commd2, Cox17, Cox4i2, Cpa1, Cryz, Ctbp2, Cybrd1, Cyp24a1, CYP2C18, CYP4F2, Cytip, Dkkl1, Dnase2a, Dpagt1,
Dpp3, Dpt, Dpyd, Dydc2, Ebf1, Ebf4, Eddm3b, Eid2b, Elf3, Elp4, Emg1, Enpp3, Epgn, Ephx1, Ercc6l, Etfb, F13a1, Fabp6, Faim, Fasl, Fbn1, Fgf6, Fibcd1, Fkbp11, Frat2,
Frem2, Fscn3, Fsip1, Fundc1, Fxyd1, Gab2, Gata4, Gcsh, Gdf9, Glod5, Glyctk, Gmds, Gmppb, Gns, Golph3l, Gpr87, Greb1l, Grxcr1, Gsc, Gucy2d, Hacd4, Hfm1, Hoxa7, Hoxb1, Hoxd13,
Hps4, Hpx, Hspb2, Hspb6, Htr5a, Hunk, Ifit1bl2, Ifne, Il12rb2, Iqsec3, Katna1, Katnal2, Kcne3, Klhl8, Krt84, Laptm4b, Layn, Lcmt2, Leo1, Lgals3, Lgi4, Limk1, Lims1, Liph, Lmnb2,
Loxl1, Lrit1, Lrrk2, Ltbp2, Lztfl1, Mageh1, Gck, Marchf1, Marchf4, Mcm2, Mcts1, Mei1, Mgmt, Mkrn1, Mnd1, Mgat2, Morn3, Mpp4, Mpped2, Mpzl2, Mrgprx3-ps, MRGPRX4, Mrpl24, Mrps18c, Pip,
Musk, Mylip, Nagk, Nagpa, Nek8, Neu2, Neurl1a, Nid1, Ninj2, Nmur2, Nras, Nubp2, Nudt22, Nynrin, OR3A3, Or51i2, Or56a4, Padi1, Palmd, Panx1, Parp9, Pcdhgb7, Pdk4, Pdzk1, Pex11b,
Pgc, Pgm2, Pigm, Plcb3, Plscr1, Pnma3, Pou2af3, Ppil1, Prkaa2, Prss22, Psmd12, Pygm, Rabl3, Rbbp8, Rbp1, Rc3h1, Rcc1l, Retn, Rfx3, Rfx6, Rfxank, Rgsl1, Rilpl2, Rnf144b, Rnf41,
Rpp21, Rps6ka2, Sall3, Sec14l3, Serp1, Serpinb7, Sgpp1, Sh3rf3, Sim1, Slain2, Slc15a3, Slc16a5, Slc25a18, Slc30a10, Slc35d2, Slc39a12, Slc44a5, Slc67a2, Smagp, Smoc2, Smurf2, Smyd3, Sntn, Snx5, Sp110,
Spef2, Spmip8, Ssbp3, Stom, Surf4, Susd3, Syne2, Taar2, Tada2a, Tap2, Tbc1d8b, Tchhl1, Tex22, Tfap2b, Tg, Tktl2, Tmco1, Tmem135, Tmem178, Tmem185b, Tmem45a, Tmem53, Tmem91, Tmtc1, Tnip3,
Tprkb, Tpsg1, Trdn, Trem1, Trpc5, Trpc7, Trpv1, Ttll3, Ttpa, Ube2g2, Ubl4a, Uggt2, Wfikkn1, Wnt7a, Xbp1, Xrcc4, Zbbx, Zbtb7c, Zfand2b, Zfp473, Zfp518a, Zfp711, ZNF446, ZNF616, Zswim3
